Organism: Mus musculus
Source: Enrichr library MGI Mammalian Phenotype Level 4 2024
Set type: genes associated with a phenotype
Resource: http://www.informatics.jax.org/

Genes (135):
Adcy3, Adcyap1r1, Add2, Akap5, App, Arhgef6, Atrx, Atxn1, B3gat1, Bdnf, Cacna1b, Cacng8, Calb2, Caln1, Camk2a, Camk2b, Ccdc88a, Cdk5r1, Chst10, Cnga2, Cplx2, Cpne6, Crbn, Creb1, Ctnnb1,
Cybb, Dgkb, Dgke, Disc1, Doc2a, Dpysl4, Efna3, Efnb3, Elfn1, Epha4, Esr2, Fgf14, Fmr1, Ftsj1, Fyn, Fzr1, Gabbr1, Gria1, Grik2, Grik3, Grin1, Grin2a, Grin2b, Gripap1, Grm1,
Grm5, Grn, Htr2c, Igsf11, Itm2b, Kalrn, Kcnn2, Kif17, Ksr1, Lepr, Lrp8, Lrrc4b, Mapk3, Mapk9, Mapt, Mbnl2, Mecp2, Mmp9, Psap, Mtnr1b, Ncf1, Neto1, Arc, Nr2f1, Nrxn3,
Nsmf, Nsun5, Ntrk2, Oprm1, P2rx4, Pak2, Pak3, Pdzd8, Phf21b, Phf8, Pink1, Pak1, Plat, Ppp1r1a, Ppp1r9a, Prkacb, Prkar1b, Prkcg, Prnp, Pten, Ptger2, Ptma, Rarb, Rasgrf1, Raver1,
Rims1, Rock2, Sct, Serpine2, Shank2, Shank3, Shisa7, Sipa1l2, Slc17a7, Slc24a2, Snca, Sp4, Spred1, Srcin1, Srr, St8sia4, Stx1a, Syngap1, Synpo, Thrb, Thy1, Tmem35a, Tnc, Trib2, Trpc5,
Trpv1, Tspan6, Tspan7, Ube3a, Usp14, Vdac1, Vldlr, Wwc1, Ythdf1, Zdhhc7

Gene list: Reduced Long-Term Potentiation MP:0001473
